Disease: Serous carcinoma of the corpus uteri
Species: Homo sapiens
Database: Orphanet rare diseases and associated genes
Description: A rare high-grade endometrial carcinoma characterized by diffuse, marked nuclear pleomorphism, typically exhibiting complex papillary and/or glandular growth patterns and showing abnormal p53 and diffuse p16 immunohistochemistry. The tumor typically arises in atrophic endometrium or in an endometrial polyp. Most patients present with postmenopausal bleeding. Extrauterine metastasis is present in 40-50% of surgically staged cases, most frequently involving lymph nodes or peritoneal sites and omentum. Patients with extrauterine spread have poor outcomes, while endometrium-limited carcinoma has a better prognosis.
Identifier: ORPHA:213726
Parent terms: is a Rare cancer of corpus uteri

Associated genes (1):
- ERBB2 (erb-b2 receptor tyrosine kinase 2): biomarker tested, PMID:38443321
